Organism: Candida albicans SC5314
Source: Candida Genome Database phenotype annotations

Genes whose perturbation gives this phenotype (10):
- BNI1 (formin): null, homozygous diploid, classical genetics, bud necks are enlarged PMID:16215178
- BUD2 (Bud2p): null, homozygous diploid, classical genetics, disorganized septins at the bud neck PMID:33051364
- CCN1 (Ccn1p): null, homozygous diploid, classical genetics, neck is elongated, and cytokinesis is misplaced in 30% of the cells PMID:17765684
- CDC14 (phosphoprotein phosphatase): null, homozygous diploid, classical genetics, abnormal primary septa PMID:36876065; reduction of function, homozygous diploid, classical genetics, abnormal primary septa PMID:36876065
- CHS3 (chitin synthase): null, homozygous diploid, classical genetics, bud necks are enlarged; cells tend to aggregate PMID:7479842
- CLA4 (serine/threonine protein kinase): null, homozygous diploid, classical genetics, disorganized septins at the bud neck PMID:33051364
- IQG1 (Iqg1p): null, homozygous diploid, classical genetics, bud necks are enlarged PMID:18923418
- PHR2 (1,3-beta-glucanosyltransferase): null, homozygous diploid, classical genetics, under acidic conditions, fails to fully constrict the bud neck PMID:38054721
- RSR1 (Ras family GTPase): null, homozygous diploid, classical genetics, disorganized septins at the bud neck PMID:33051364; overexpression, homozygous diploid, classical genetics, disorganized septins at the bud neck PMID:33051364; overexpression, homozygous diploid, classical genetics, fails to rescue the null mutant PMID:33051364
- SPA2 (Spa2p): null, homozygous diploid, classical genetics, bud necks are enlarged PMID:12940995

Phenotype: bud neck morphology: abnormal
The size or shape of the bud neck, which is the region where the bud joins the mother cell.
